Relations of Homo sapiens GRB14 in MSigDB transcription factor motif sets, through Pathway Commons

GRB14 has its expression controlled by MEF2A.